Arp2/3 complex-mediated actin nucleation
Xenopus tropicalis, Gene Ontology annotations

The actin nucleation process in which actin monomers combine to form a new branch on the side of an existing actin filament; mediated by the Arp2/3 protein complex and its interaction with other proteins.

Identifier: GO:0034314
Synonyms: actin filament branch nucleation; branched actin filament nucleation
Parent terms: is a actin nucleation
Aspect: biological process
Evidence codes: IBA biological aspect of ancestor; IEA electronic annotation; ISS sequence or structural similarity

Genes annotated directly (6):
- actr2 (ARP2 actin-related protein 2 homolog): involved in, IBA
- actr3 (ARP3 actin-related protein 3 homolog): involved in, IBA
- jmy (junction mediating and regulatory protein, p53 cofactor): acts upstream of or within, ISS
- LOC100488540 (actin-related protein 2/3 complex subunit 1A-B): acts upstream of or within, IEA
- washc1 (WASH complex subunit 1): acts upstream of or within, IEA; ISS | involved in, IBA
- whamm (WAS protein homolog associated with actin, golgi membranes and microtubules): involved in, IBA

Genes annotated directly: acts upstream of or within, IEA | involved in, IBA (7):
arpc1a, arpc1b, arpc3, arpc4, arpc5l, arpc5, arpc2
